Factor: SOX8 (SRY-box transcription factor 8)
Species: Homo sapiens
Database: ChIP-Atlas target genes
Method: ChIP-seq peaks within 1 kb of the transcription start site, averaged over public experiments; at most 1,000 genes are listed

Genes ranked by mean peak score (124):
- MTRNR2L2 (MT-RNR2 like 2 (pseudogene))
- HNRNPA2B1 (heterogeneous nuclear ribonucleoprotein A2/B1)
- CBX3 (chromobox 3)
- B3GALT5 (beta-1,3-galactosyltransferase 5)
- LTBP1 (latent transforming growth factor beta binding protein 1)
- CHI3L2 (chitinase 3 like 2)
- INPP4B (inositol polyphosphate-4-phosphatase type II B)
- SLC39A10 (solute carrier family 39 member 10)
- MTRNR2L8 (MT-RNR2 like 8 (pseudogene))
- NOXO1 (NADPH oxidase organizer 1)
- BCAT1 (branched chain amino acid transaminase 1)
- OPRD1 (opioid receptor delta 1)
- GPR137 (G protein-coupled receptor 137)
- BAD (BCL2 associated agonist of cell death)
- FAM186A (family with sequence similarity 186 member A)
- RGR (retinal G protein coupled receptor)
- RHOBTB3 (Rho related BTB domain containing 3)
- DDX17 (DEAD-box helicase 17)
- ARID5B (AT-rich interaction domain 5B)
- CNN3 (calponin 3)
- SPTBN1 (spectrin beta, non-erythrocytic 1)
- SEPTIN7 (septin 7)
- WDTC1 (WD and tetratricopeptide repeats 1)
- PTPRD (protein tyrosine phosphatase receptor type D)
- LIMCH1 (LIM and calponin homology domains 1)
- TRAF3IP2 (TRAF3 interacting protein 2)
- ALDH18A1 (aldehyde dehydrogenase 18 family member A1)
- WDR74 (WD repeat domain 74)
- HDAC11 (histone deacetylase 11)
- LEPROT (leptin receptor overlapping transcript)
- LEPR (leptin receptor)
- SLC30A1 (solute carrier family 30 member 1)
- SLC25A25 (solute carrier family 25 member 25)
- NAIF1 (nuclear apoptosis inducing factor 1)
- POLDIP3 (DNA polymerase delta interacting protein 3)
- FCRLA (Fc receptor like A)
- GABARAP (GABA type A receptor-associated protein)
- EPC2 (enhancer of polycomb 2)
- MSTN (myostatin)
- C1QTNF1 (C1q and TNF related 1)
- FGD4 (FYVE, RhoGEF and PH domain containing 4)
- RTKN (rhotekin)
- ELAPOR2 (endosome-lysosome associated apoptosis and autophagy regulator family member 2)
- ZBTB18 (zinc finger and BTB domain containing 18)
- SIRT4 (sirtuin 4)
- GPSM3 (G protein signaling modulator 3)
- HDAC9 (histone deacetylase 9)
- RHOJ (ras homolog family member J)
- PARP9 (poly(ADP-ribose) polymerase family member 9)
- DTX3L (deltex E3 ubiquitin ligase 3L)
- TBL1X (transducin beta like 1 X-linked)
- MSS51 (MSS51 mitochondrial translational activator)
- KCNH8 (potassium voltage-gated channel subfamily H member 8)
- ERMN (ermin)
- RPA3 (replication protein A3)
- UCKL1 (uridine-cytidine kinase 1 like 1)
- MRLN (myoregulin)
- EIF4G2 (eukaryotic translation initiation factor 4 gamma 2)
- IFT56 (intraflagellar transport 56)
- RAB7B (RAB7B, member RAS oncogene family)
- SULF1 (sulfatase 1)
- GOSR2 (golgi SNAP receptor complex member 2)
- ITGB3BP (integrin subunit beta 3 binding protein)
- EFCAB7 (EF-hand calcium binding domain 7)
- CCN1 (cellular communication network factor 1)
- MUSK (muscle associated receptor tyrosine kinase)
- SSBP1 (single stranded DNA binding protein 1)
- TTI2 (TELO2 interacting protein 2)
- RBL1 (RB transcriptional corepressor like 1)
- SLC4A2 (solute carrier family 4 member 2)
- SBK2 (SH3 domain binding kinase family member 2)
- PFN2 (profilin 2)
- MYL12A (myosin light chain 12A)
- TRIL (TLR4 interactor with leucine rich repeats)
- DAGLA (diacylglycerol lipase alpha)
- POLR3F (RNA polymerase III subunit F)
- DZANK1 (double zinc ribbon and ankyrin repeat domains 1)
- NVL (nuclear VCP like)
- TNC (tenascin C)
- PVALEF (parvalbumin like EF-hand containing)
- UBE3B (ubiquitin protein ligase E3B)
- SUCLG1 (succinate-CoA ligase GDP/ADP-forming subunit alpha)
- MRPL53 (mitochondrial ribosomal protein L53)
- RAP1B (RAP1B, member of RAS oncogene family)
- ZNF576 (zinc finger protein 576)
- LSAMP (limbic system associated membrane protein)
- LRRC17 (leucine rich repeat containing 17)
- IRGQ (immunity related GTPase Q)
- ACSS1 (acyl-CoA synthetase short chain family member 1)
- RPL21 (ribosomal protein L21)
- ZNF217 (zinc finger protein 217)
- ZNF668 (zinc finger protein 668)
- STRBP (spermatid perinuclear RNA binding protein)
- MAP3K7CL (MAP3K7 C-terminal like)
- C19orf48P (chromosome 19 open reading frame 48, pseudogene)
- THOC1 (THO complex subunit 1)
- UTP3 (UTP3 small subunit processome component)
- INTS12 (integrator complex subunit 12)
- GSTCD (glutathione S-transferase C-terminal domain containing)
- SLC35B4 (solute carrier family 35 member B4)
- SERBP1 (SERPINE1 mRNA binding protein 1)
- RPS15A (ribosomal protein S15a)
- CCNG2 (cyclin G2)
- CALM2 (calmodulin 2)
- MEGF10 (multiple EGF like domains 10)
- MKRN2 (makorin ring finger protein 2)
- EIF1AD (eukaryotic translation initiation factor 1A domain containing)
- TSLIG2 (tRNA splicing ligase complex subunit 2)
- BANF1 (barrier to autointegration nuclear assembly factor 1)
- NUP107 (nucleoporin 107)
- ATP5F1E (ATP synthase F1 subunit epsilon)
- RUBCNL (rubicon like autophagy enhancer)
- MRPL1 (mitochondrial ribosomal protein L1)
- NTPCR (nucleoside-triphosphatase, cancer-related)
- KTI12 (KTI12 chromatin associated homolog)
- SPATC1L (spermatogenesis and centriole associated 1 like)
- GRHL2 (grainyhead like transcription factor 2)
- FRS2 (fibroblast growth factor receptor substrate 2)
- CHMP2B (charged multivesicular body protein 2B)
- ZCWPW2 (zinc finger CW-type and PWWP domain containing 2)
- FKBP3 (FKBP prolyl isomerase 3)
- AZI2 (5-azacytidine induced 2)
- SMARCE1 (SWI/SNF related BAF chromatin remodeling complex subunit E1)
- SOX10 (SRY-box transcription factor 10)
